Organism: Drosophila melanogaster
Source: Gene Ontology annotations
Aspect: biological process
Evidence codes: IMP mutant phenotype

Genes annotated directly (1):
- rhi (rhino): involved in, IMP PMID:30527661

GO term: piRNA transcription
The cellular synthesis of Piwi-interacting RNA piRNAs, a class of 24- to 30-nucleotide RNA derived from repeat or complex DNA sequence elements and processed by a Dicer-independent mechanism.
Identifier: GO:0140541
Synonyms: Piwi-associated RNA transcription; PIWI-interacting RNA transcription
Parent terms: is a DNA-templated transcription
